Organism: Homo sapiens
Source: ChEA3 tissue library, liver
Content: genes co-expressed with the factor in samples of this tissue

Co-expressed genes (300):
POGZ, DDX17, GRM3, PRPF3, AHSA2P, MSANTD2, LUC7L3, ZNF84, ZNF320, INTS3, LRRC4C, ZNF251, NPIPA1, TIA1, TIAL1, ZNF577, SMARCC2, DMTF1, COL11A2, OR7E154P, ANTXR1, WDR27, PCDHB15, DCHS2, ZNF418,
NPHP3, ZNF8, PHF21A, RASL11B, ZNF789, AC072052.7, PNISR, PTPRZ1, ZNF496, PANX3, IBSP, RAD52, ANKRD13D, SPOCK3, CEP95, FBXL17, KLKP1, ZNF266, PHF10, ATP8A2, ALX4, PCGF3, ROBO3, ADNP, LEF1,
DMP1, MEPE, SP7, OTUD3, GON4L, SGSM2, CACNA1I, RP11-124G5.2, ZNF284, PCNX2, ZNF66, TRIML2, STX16, FNBP4, CTD-2027I19.2, CDC42SE1, ISM1, FAM90A20, CDRT15P2, SUGP2, ZSCAN23, RIIAD1, CCNL2, ZNF26, CELF5,
ZNF546, LAMP5, PCSK2, ZNF528, DDX39B, TRO, ZNF224, RP11-820K3.2, KRTAP6-2, ZNF70, TNKS, ZNF652, ZNF397, SRRM2, ZNF160, ZNF100, PAFAH1B1, SLC35E2B, CNKSR2, ATAT1, USF1, CACNA1A, RP11-93O17.2, KIDINS220, CLEC4GP1,
ZNF491, LNPEP, SF3B1, TMSB4XP8, ZNF594, RP11-112L18.1, FAM193A, RBM23, HOOK2, SMAD6, SYT14, CACNA1D, RP11-304F15.5, TTC17, TSC1, RP5-994D16.11, NPIPB3, RP11-358L22.2, LUC7L, PCDHB1, CSF2RA, RP11-43P5.1, RP11-627D16.2, HMGN1P14, RP11-612J15.3,
ZNF841, DNASE1, MAST4, STK36, CBLIF, ZNF83, RBM33, TMEM132C, ZNF12, MXRA5, LIPI, ARHGAP1, FAM110D, DCUN1D3, ARHGAP44, NISCH, ZBTB5, RBM6, ADRB1, ZRSR2, RP11-488L18.4, NEK8, CTD-2367A17.1, UBN2, DGKH,
UNC5C, LORICRIN, AC074141.1, ARL10, PDZRN3, GPC4, DDHD2, RP11-33O4.2, BTF3L4P1, GPRASP1, MAGED4, CCNQP3, FMNL2, CBFA2T2, SERAC1, UBTFL8, S100PBP, UBTFL9, RBFOX2, LRRC37A, PPP1R9A, ABCD4, ZNF704, BNIP3P41, ZNF268,
CIMIP2B, SPRR2D, NSUN5P1, AC003002.6, CHSY1, PCF11, AC074141.3, RPGRIP1, ZNF334, CNR1, ZNF875, WDFY3, SUPT7L, ZNF621, GOLGA8B, TRIM72, DNAJB5P1, STAG2, GABRA4, MTHFD2P1, RNASEH2B, GPATCH2, CCDC14, CELF3, TRIM41,
CH17-164J11.1, NPIPB5, SYNGAP1, CTD-2062F14.2, LLNLF-187D8.1, GCM1, OR7E148P, ATN1, LENG8, SPRR2C, DCLRE1C, NR2C1, PTCH1, RPL3, METTL16, OGT, RP11-330M2.3, TWIST1, MSTN, ZNF623, RPS2P45, ZNF329, CDKL1, ZNF738, ELN,
GPR85, RIPPLY2, MALT1, ZSCAN30, ARHGEF40, FRAS1, CTNNA2, GTF2IP20, CYP4F34P, LIX1, GBP1P1, VSIG8, LTB4R, GEM, PRPF39, CADPS, TNRC6A, CREBZF, CCDC93, EYA1, PKP4, DYNC1LI2, ADAMTS10, AAK1, NXPE1,
OR7E55P, CREBBP, RP11-488L18.3, NPIPB9, RP11-435I10.5, RGL2, ATXN3, TSPYL3, PTX4, KLC1, RP11-973N13.5, MAB21L1, SFI1, POLI, IFT172, ANK3, ZNF527, MAPK8IP3, CD3G, GAPDHP48, SMG6, ACIN1, PPIL6, SUZ12P1, MADD,
IP6K2, GRIA4, UCP3, ZNF264, MUCL1, WASH2P, PUM2, ZNF440, RP5-928E24.4, ZNF532, ZNF780B, DNAJC10, PPM1N, ZNF561, BRF2, ZNF445, FGF20, ZFYVE16, GRID2IP, SPG7, ZNF767P, UBR5, NAIP, CYCSP35, RBM5

Transcription factor: ZNF514 (zinc finger protein 514)
